microRNA set: NUP35
Species: Homo sapiens
Database: miEAA, NPInter mature

microRNAs (117):
- hsa-miR-103a-2-5p
- hsa-miR-106a-3p
- hsa-miR-106b-3p
- hsa-miR-1197
- hsa-miR-1207-3p
- hsa-miR-1224-3p
- hsa-miR-1246
- hsa-miR-1248
- hsa-miR-1283
- hsa-miR-1290
- hsa-miR-135a-3p
- hsa-miR-137-3p
- hsa-miR-138-2-3p
- hsa-miR-142-3p
- hsa-miR-143-3p
- hsa-miR-150-3p
- hsa-miR-16-2-3p
- hsa-miR-17-3p
- hsa-miR-186-3p
- hsa-miR-187-3p
- hsa-miR-195-3p
- hsa-miR-19b-1-5p
- hsa-miR-200b-3p
- hsa-miR-200c-3p
- hsa-miR-202-3p
- hsa-miR-203a-3p
- hsa-miR-205-3p
- hsa-miR-2053
- hsa-miR-2054
- hsa-miR-20a-3p
- hsa-miR-20b-3p
- hsa-miR-2113
- hsa-miR-216a-3p
- hsa-miR-221-3p
- hsa-miR-2276-3p
- hsa-miR-302a-3p
- hsa-miR-302b-3p
- hsa-miR-302c-3p
- hsa-miR-302d-3p
- hsa-miR-302e
- hsa-miR-302f
- hsa-miR-3064-3p
- hsa-miR-3132
- hsa-miR-3145-3p
- hsa-miR-3149
- hsa-miR-3156-5p
- hsa-miR-3160-3p
- hsa-miR-3163
- hsa-miR-3167
- hsa-miR-3171
- hsa-miR-320e
- hsa-miR-323b-3p
- hsa-miR-335-3p
- hsa-miR-337-3p
- hsa-miR-339-3p
- hsa-miR-3529-5p
- hsa-miR-362-3p
- hsa-miR-362-5p
- hsa-miR-369-3p
- hsa-miR-372-3p
- hsa-miR-373-3p
- hsa-miR-374a-3p
- hsa-miR-374b-3p
- hsa-miR-374c-5p
- hsa-miR-377-3p
- hsa-miR-379-3p
- hsa-miR-4263
- hsa-miR-4270
- hsa-miR-4272
- hsa-miR-429
- hsa-miR-4328
- hsa-miR-433-3p
- hsa-miR-449c-3p
- hsa-miR-4770
- hsa-miR-485-3p
- hsa-miR-498-5p
- hsa-miR-500a-3p
- hsa-miR-500b-5p
- hsa-miR-501-3p
- hsa-miR-513c-5p
- hsa-miR-514b-3p
- hsa-miR-519a-3p
- hsa-miR-519b-3p
- hsa-miR-519c-3p
- hsa-miR-519d-3p
- hsa-miR-520a-3p
- hsa-miR-520b-3p
- hsa-miR-520c-3p
- hsa-miR-520d-3p
- hsa-miR-520e-3p
- hsa-miR-526b-3p
- hsa-miR-542-3p
- hsa-miR-548d-3p
- hsa-miR-548u
- hsa-miR-556-3p
- hsa-miR-558
- hsa-miR-5590-3p
- hsa-miR-576-3p
- hsa-miR-581
- hsa-miR-582-3p
- hsa-miR-591
- hsa-miR-592
- hsa-miR-599
- hsa-miR-606
- hsa-miR-607
- hsa-miR-6088
- hsa-miR-610
- hsa-miR-625-3p
- hsa-miR-649
- hsa-miR-662
- hsa-miR-6835-3p
- hsa-miR-6884-5p
- hsa-miR-876-3p
- hsa-miR-877-3p
- hsa-miR-889-3p
- hsa-miR-93-3p
- hsa-miR-944
